Pathway: Succinate Signalling
Species: Rattus norvegicus
Database: PathWhiz, Enrichment Map gene sets
Identifier: PW084312
Note: members projected from human orthologs

Genes (6):
Sirt3, Hif1a, P4ha3, Nlrp3, Tlr4, Il1b
